# EVSAT BREAST

Organism: Homo sapiens
Source: Enrichr library Cancer Cell Line Encyclopedia
Set type: genes highly expressed in a cancer cell line relative to other lines
Resource: https://portals.broadinstitute.org/ccle/home

Genes (221):
AAMP, ABCC11, ABHD11, ACOT6, ADGRV1, AKR7A3, ALDH3B2, ALDH4A1, ALKBH4, ALOX15B, ANKRD30A, AP4M1, APOD, ARFIP2, ATP6V0A4, ATPSCKMT, ATXN7L1, AURKAIP1, AZGP1, B3GALT6, BCAS1, BCDIN3D, BCS1L, BMP7, BPIFA4P,
BRINP3, C16orf89, C1orf159, C2orf72, CABP2, CALML5, CASZ1, CATSPERZ, CBX2, CDR1, CDYL2, CERS4, CFAP92, CHRM1, CISD3, CLCA2, CLN3, CNTD1, CRCP, CREB3L4, CRTAC1, CRYM, CSTF1, CTNNBIP1, CYB5R5,
CYP4B1, CYP4X1, CYP4Z1, CYP4Z2P, DCD, DDT, DDX28, DEGS2, DIO1, DLD, DNAJC30, DNASE1L2, DNLZ, E4F1, EBAG9, EDARADD, EFHD1, ELAPOR1, ELF5, EPB41L4A-DT, EXOC3L4, FAM185A, FAM3B, FARSB, FBP1,
FBXL8, FBXO24, FBXW9, FGFR4, FTCDNL1, GATD3, GCC1, GNMT, GPC5, GPR32, GSTZ1, GTF2H5, GUCY2D, H1-1, HCAR1, HDAC9, HDHD5-AS1, HMGCS2, HOTAIR, HOXC11, IFT140, INTS11, JMJD4, KAZALD1, KRT2,
KRT86, LACRT, LCT, LDHC, LGALS8-AS1, LINC00485, LINC01590, LOC100128881, LOC100144603, LOC100505666, LOC100506082, LOC100506229, LOC100506428, LOC100506540, LOC100506681, LOC100506930, LOC100507077, LOC100507468, LOC100507603, LOC148413, LOC150051, LOC404266, LOC643988, LPAR3, LRG1,
LRRC31, LRRC45, LRRC75B, LRTOMT, MAF1, MAGIX, MAPK8IP2, MARS2, MB, MBLAC1, MCAT, MEPCE, MMAB, MMEL1, MOCS3, MPV17L2, MTRES1, MUC6, MUCL1, MVK, NDUFAF6, NDUFV1, NELFCD, NFIX, NMNAT1,
NPR3, NSUN5P1, NXPH1, OAZ3, PAXX, PDZD2, PES1, PEX10, PEX26, PGR, PMS2P1, PNPLA7, POLR2K, POLR3H, POP7, PPFIA3, PPIL2, PPP1R1B, PPP1R3D, PRLR, PRODH, PRR22, PTRH1, PUSL1, RAB22A,
RAB3D, RAE1, RASD2, RNF144B, RNF39, RTF2, SACK1F, SCGB1D2, SCGB2A1, SCGB2A2, SCGB2B2, SECTM1, SGSM3, SLC25A1, SLC2A11, SMPD2, SNCB, SPDEF, SPRYD4, SPTBN2, SPZ1, SRARP, STX16, SYCP2, SYT12,
TBATA, TFAP2B, TGFB3, TMCO4, TMEM186, TMEM254, TMEM86A, TRIL, TRIM3, TTC36, UFSP1, UNC5A, UQCC4, UQCR10, VSIG2, VWA1, YBX2, YIPF1, ZDHHC8BP, ZP2, ZSCAN1
